Organism: Homo sapiens
Source: Enrichr library Rummagene transcription factors
Set type: gene sets mined from supplementary tables of open-access papers
Resource: https://rummagene.com/

Genes (21):
BUD23 EZR MORC2 PTGR3 UNC93B1 UPF3A USP1 USP31 USP42 USP47 USP7 VAMP3 WARS1 XRN2 YWHAG YWHAQ ZBTB1 ZBTB25 ZDHHC4 ZER1 ZNF317

Gene list: PMC6412103-mmc1.docx-5-M00695 ETF P 8 350E-5 N 428 31 5 3 TEAD2
Study: PMC6412103
